Organism: Rattus norvegicus
Source: Rat Genome Database, Mammalian Phenotype annotations

Genes whose perturbation gives this phenotype (1):
- Col7a1 (collagen type VII alpha 1 chain): PMID:38722855

Further genes annotated to more specific terms (2):
Fah, Isca1

Phenotype: preweaning lethality, complete penetrance
death of all organisms of a given genotype in a population between fertilization and weaning age (Mus: approximately 3-4 weeks of age)
Identifier: MP:0011100
Synonyms: complete preweaning lethality
Parent terms: is a preweaning lethality
Child terms with annotated genes: prenatal lethality, complete penetrance (1); lethality during fetal growth through weaning, complete penetrance (1)
